HP_HAPPY_DEMEANOR
Homo sapiens, MSigDB 2026.2.Hs, Human Phenotype Ontology

Happy demeanor. A conspicuously happy disposition, characterized by frequent smiling and laughing, which may be contextually inappropriate or unrelated to the situation. []

Exact source: HP:0040082

Members (27):
KANSL1, RAB11B, ZEB2, WSB2, ADNP, PRKAR1B, ASXL1, ATP10A, WDR26, TASP1, RNU2-2, SLC9A6, TBC1D23, JKAMP, HNRNPH2, SATB2, DYRK1A, HNRNPC, HDAC8, SNRPN, SIN3A, UBE3A, ADSL, ZSWIM6, GRIK2,
OCA2, TCF4
